Set: Hepatitis C
Species: Homo sapiens
Database: Harmonizome dataset DisGeNET Gene-Disease Associations
Description: A viral infectious disease that results_in inflammation located_in liver, has_material_basis_in Hepatitis C virus, which is transmitted_by blood from an infected person enters the body of an uninfected person. The infection has_symptom fever, has_symptom fatigue, has_symptom loss of appetite, has_symptom nausea, has_symptom vomiting, has_symptom abdominal pain, has_symptom clay-colored bowel movements, has_symptom joint pain, and has_symptom jaundice. (Human Disease Ontology, DOID_1883)
Link: https://www.disgenet.org/browser/0/1/0/C0524910
Set type: disease
Association: gene-disease associations curated from genetic association studies
Measurement: genetic association by data aggregation from genome-wide association and other genetic association studies

Genes (1675):
HNRNPD, OAS3, MAVS, PIK3R3, TOP1, ISYNA1, CCL27, HARS1, IFNE, NCR1, BCL6, TFF3, FCGR2A, SLC3A2, RAB18, KRT19, ENPP2, NOS3, ERN1, TRAF6, S100B, PDIA3, ODC1, RAD21, TBPL1,
P2RX7, TNFRSF9, MR1, PTBP2, IFI35, AKR1B10, PLIN2, YTHDC2, F2, TGFA, POTEF, ABCD1, CARD8, OSBP, VAPA, MFAP1, TJP1, CYP2C18, BOC, NPC1, KLHL1, FAM107B, TGFBRAP1, ATG16L1, HAVCR1,
FAP, MSH3, SELENOP, CRY2, ARHGEF2, DDX19A, EP300, IL6ST, KIF2A, ABCB6, WNT5A, CD300A, ANXA1, GTF2H1, ANGPT2, ERCC2, TRIM22, PRL, TIMP1, MCM6, WAS, TBP, GSK3B, OAS1, CD55,
KDR, SYT1, DUSP1, MERTK, ATP4A, APOB, GRAP2, BMPR2, SPRR2A, STX4, ASRGL1, MAP2K7, NQO1, TNFRSF10A, GOLM1, PRKAA1, NLRP3, CCL4L1, ABCC3, RABEPK, ATM, POLE3, ENAM, PTX3, STON1,
MIF, EPO, PCLAF, EPHA2, EIF2S1, RPS6KA3, GTF2A1L, NCAN, SDC3, CIRBP, FCGR1A, TPPP, RELN, IFI27, NCOA7, SREBF1, DIAPH2, MASP1, FLNA, RNASE4, BCAP31, PCBD1, CYP27B1, F2R, ARHGAP24,
ADIPOQ, FTH1, RBP4, OGG1, CDKN1B, RMDN1, ZGLP1, APC, EIF2D, CPQ, CCL14, MED19, TNFRSF21, NEK2, EGF, HSPB3, MNAT1, CYBRD1, SPATA16, IL32, SDHC, DGAT2, OASL, IVNS1ABP, CCR1,
SERPINE1, CABIN1, FUBP1, HK2, CLDN7, PLA2G1B, SERPINA1, ADAMTS13, CAMKMT, C1QBP, HSPA4, TWIST1, CD34, GEM, EBNA1BP2, PRDM6, POLDIP2, SMAD4, SDC2, TMED7-TICAM2, OGT, MARK2, MARCHF1, RMDN2, CAVIN2,
IL21R, APOL3, MFN2, HBP1, SARDH, USO1, LEPR, APEX1, WNK1, SNRPD1, POLDIP3, ITGA2, SYK, BTG3, TBK1, CAPN5, COMT, SLC2A2, CD163, IFNGR2, TOP2A, TMSB4X, DAPK1, KLRC4-KLRK1, HLA-DQA2,
AHCY, ITPR3, HAMP, HLA-A, KLRD1, ETFA, ADIPOR1, ACKR1, MMP2, GAD1, SAA1, FASN, DEFB4A, NLRX1, PLAAT4, PTEN, ACTA1, CCND2, SLC14A2, RAD51AP1, RARRES2, IFNLR1, DHX58, CD36, IL20,
IL2, ING2, STMN1, HFM1, CLCN5, ABCA1, PTPA, MARCHF2, IL10RB, WRAP53, HGF, LGALS9, BCL2A1, SLC29A1, HMBS, PEA15, NRDC, CCR6, KNG1, HADHA, RACGAP1, TDP1, LAIR1, WEE1, SMOX,
GBP1, ACR, DDX56, TNK2, ARHGEF5, KIAA1549L, KIR3DL1, USF1, HLF, SMAD7, VEGFA, AIMP2, ALB, ARG1, AHI1, RAB32, NUAK2, UBE2B, APOC4, BMP3, PPIA, ARHGAP26, SMN1, KLK10, ULK1,
CD69, SMOC1, CRYZ, TUG1, YME1L1, TNFRSF1A, TAF8, STAT3, IL18, NUMB, KIR2DS1, GORASP1, MFGE8, PACSIN2, KIDINS220, DERL2, GABPA, IL2RA, TP63, PNPLA3, ABO, ITGAM, GOLPH3, EPHA3, CCL4L2,
FN1, PMM1, MAP3K8, CXCL8, CAP1, IRS1, HNRNPDL, ALAS1, KLK2, APOA2, MCM2, P4HB, ANGPT1, IL15, ARID2, KPNA1, MICB, CLTC, JUN, APOC2, HPGDS, THOP1, CD99, UGT1A1, NEURL3,
GAPDH, PCNA, ITPRIP, PPP2R3B, FCGR2B, HTT, CYP17A1, IL1RN, IL6R, TMEM132A, ZNF410, ARHGEF7, RPS27A, TRIM25, XRCC1, SLC27A2, SQSTM1, ATF2, PTBP1, CD274, RPSA, ICAM1, FARP2, PMS2, DCAF1,
HLA-DRB1, LOC102724971, MUTYH, CD8A, USP11, BTLA, PAEP, AURKA, BRD2, ZAP70, OSBP2, IL1RAPL2, INSR, CNR2, AHR, FOSB, CARD16, SH2D1A, FSCN1, LTA, XRCC3, TNF, MTHFR, CD244, ADI1,
ROBO1, IRAK1, MEFV, APRT, PRB2, ABCC2, LMO1, IL12A, MAPK3, CLDN1, IL36RN, SLC35A2, CD9, BCL2L12, SNF8, FBXL2, GGT1, NSUN2, SOD2, IL6, IL5, CDK2AP2, TIMELESS, TGFB2, BRIP1,
MYDGF, UTS2R, OTC, PI4KB, TM6SF2, ATG7, GOT2, CASP8, IFNA4, PLXNB1, CMKLR1, HLA-B, TRIM26, INSRR, TOMM40, NPPB, CHUK, WNT1, CDKN1A, KIR3DL2, CYP3A4, IL18BP, IGH, HLA-DQB1, PGGT1B,
EPHB2, G6PC1, BTN3A2, FOXO1, TERT, GALNT8, CYP2B6, BCHE, EFL1, MX1, ADA, RAB5A, APCDD1, HLA-E, IL15RA, CDA, RNH1, CDK11B, KRT18, SLC30A8, CRABP2, LCK, HPCAL1, ALDH7A1, FCGR2C,
RETN, PRNP, ADH1B, PPM1A, SDK2, CR1, CHIT1, SCARB1, ZGPAT, GLT8D2, ZNRD2, PLAU, MBL2, RBM39, SFRP2, LAMP1, CBLB, HSPA1A, HLA-C, GUCY1B1, MRC1, DCLK1, POLG2, CSNK1G3, GNB1,
CCNA2, SAG, SET, ABCB4, LBR, MYLK, TM7SF2, AICDA, TP73, LOC102723407, CD63, TSPO, THPO, MAPKAPK3, PTF1A, DDX46, HACD1, SMYD3, HNRNPK, DDX41, GOSR1, TULP1, PTPN7, EBP, PREP,
SLC25A20, SOCS1, PHB2, GPR55, EIF4A1, CCNG1, ABCB11, FKBP4, RUNX3, KRT20, WRN, PIM2, HNRNPL, LDLRAP1, MTOR, HBB, MIP, HSPB2, CRP, TPMT, GGTLC1, TNFRSF25, HP, WDR11, DNAJC3,
TNFAIP6, CYP2E1, FCGR3A, BMAL2, IFI44, STAU1, MAPKAPK5, PRF1, GGPS1, PSME3, UCHL1, GCHFR, IL22, TLR6, CD40, HMOX1, DDX3X, DEPDC5, POLR2L, RPTOR, ZFYVE9, MYO18A, IFNL3, ISG20, NTSR1,
HPSE, CRHR2, SPSB2, IL37, ITPA, HGS, IL10RA, LGALS3BP, BCCIP, CMC2, CD38, TUBA1B, CDCA5, CKB, IFIT1, PSMD12, TCF7L2, TOX, SMPD1, DYNC1H1, ELANE, MT-CO2, CEBPA, ULBP1, RMDN3,
MS4A1, SMIM10L2A, MAPK8, FH, UROD, GSTT1, CISD3, TGFBR1, TNC, CYP4F3, HTR1A, CAD, ABCB1, ENPP1, ERAP1, MAP1LC3B, SND1, CD209, CRYGD, UBE2J1, CPE, ATN1, LTBP2, RNF125, CYP24A1,
SLC26A3, CDK2, ERVW-1, G3BP1, KLRK1, PIK3R1, PCBP2, SOCS7, BAP1, CCN2, TLR8, DHX16, HDAC8, PLIN1, PTGES3, NFKBIE, GFER, RTN3, LTF, CCL21, APOC3, FOXO3, UGT1A7, RBM45, SOS1,
KRAS, KCNA5, DDRGK1, AP1S3, GAP43, CINP, FOXA2, ABCC1, SMAD1, ASCC2, FUT8, CLEC4M, DYM, HFE, NTPCR, SHBG, RACK1, ZC3H12A, NUP62, AFM, NRP2, FHIT, TBC1D20, CCR5, NFE2L2,
GFAP, NXF1, TRIM27, HLA-F, DECR1, CYP1A2, PDZK1, FUT1, SCD, PIK3CG, HERC5, IGK, NR0B2, USE1, EIF2S3, KHDRBS1, RORC, DHFR, DNMT1, JUND, MATK, STING1, SDC1, HSPA1B, IL7,
KIR3DS1, RAB29, CD8B, SRC, PINK1, DDX18, RNASE1, LAMTOR2, CD19, TNFSF13B, ERLIN1, CREB3, RAB1A, FDFT1, IFNG, ALPP, TYK2, TXN, SURF4, IGF1R, MPG, VDR, IFNA1, VPS51, PML,
CCL4, SDC4, MAP2K1, HOOK2, ZFYVE1, ROS1, ZC3HAV1, CASP9, CX3CR1, GSTO1, GUSB, CLDN4, RPL17, SALL4, MXD1, PIK3C2B, MBOAT7, IRAK2, MAP1LC3A, SLC6A12, PIK3CB, APAF1, SEMA4D, PTPN2, CPT2,
PRKN, CCND1, EIF6, CDKN2B, NANOG, CD68, CES1, CDK4, PTH, TMED10, CXCL11, CDKN2D, PTPN6, KLRG1, CTLA4, HSP90AA1, NOX4, TFRC, KIR2DS4, UBE2S, IL16, DDR1, KIR2DL3, DAPK3, ILF3,
IFIH1, TNFSF4, PIAS2, PCSK9, MCL1, TGM2, HDAC9, HMGCR, CD1C, SHC2, SIRT1, MT2A, POLRMT, FTO, CYP2R1, PLIN3, JUNB, SREBF2, ABCC6, CDK1, IGSF8, PELI1, PPP1R13B, PLB1, HAVCR2,
AHSA1, RAD51, VTN, HNF4A, FBP1, ALDH2, CYP1A1, IFNAR1, SLCO2B1, SRL, IL9, PSMD3, STAT4, NEIL1, ANXA6, MRPS18B, EIF5B, DHCR7, SMIM1, CD24, PXN, BRCA1, FOXM1, CCL20, RAB6A,
GLTP, TRIM21, TRIM5, S100A1, NUDT3, MAGEA4, FOS, NOTCH2, VIPR1, CA2, EIF4EBP1, GPX2, P2RX4, IFNL4, MAP3K11, DKK1, BLVRA, CD28, ACAT1, RPS4X, APOE, IFNA6, EIF4A2, ADAR, POU2F1,
UNC5A, IL11, IFI6, ELF1, BTN1A1, ARHGEF9, GDF15, HLA-DOA, CALM1, LAMB2, GGCT, SUMO1, LARP1, CD300LF, TNPO1, DCTN6, AZIN1, RPS6, AP3B1, DEFB1, CCL2, SLC22A1, WDHD1, IRF7, HLA-DRB4,
OCLN, SOCS3, LOC102724197, GP2, RNF139, LY75-CD302, SMAD6, PPP1R15A, SMN2, HNF1A, AGL, B3GAT1, IFNL1, SERPINB4, IGFBP1, PIK3C3, VPS4A, CAT, CLIP2, MAPK14, KIR2DS3, YWHAZ, IRGM, MTG1, SLC7A9,
NOS2, NFKBIB, LOXL2, THBS1, CDKN2A, NRAS, DUSP6, NAT10, ACTB, CD86, MICA, NUDT1, ITGA2B, PHB1, IGFALS, ATP6V1G2, IL1R1, SMG1, FCRL4, CASP3, EIF2AK3, NRG1, PPARG, PDCD1, MYD88,
TNRC6A, CRY1, TMPRSS6, RPL17-C18orf32, FAS, CD80, SLC25A1, SLC28A3, ITGB1, SLPI, BMAL1, CD5, ITGB6, CUX1, PPIB, EXT1, STAT5A, PHGDH, RHEB, CDKN2C, ELAVL1, MPP1, SF3B6, MBTPS1, AGFG1,
MLH1, MSH2, SIDT1, OPTN, MUC1, SYCE1L, IL17F, PPP1R12C, SRD5A2, CCR2, CRK, LUM, RTEL1, ACAT2, KIF1B, IRF5, IRF9, PDLIM5, SNCA, CCL22, ACP2, UGGT1, PIK3R2, PAK3, ARL8B,
RASGRF2, TRPC5, APCS, TREM1, PPARA, SLC6A4, LOC105375355, POU5F1, MTDH, KIT, MDM4, GOT1, FLVCR1, MDM2, UBASH3B, HMGCS1, AIMP1, MIA2, TSLP, ARF1, AMPD1, VAPB, EDEM1, STON1-GTF2A1L, RENBP,
UCKL1, ALAS2, TACSTD2, BCL2L1, DDX39B, IMPACT, XRCC5, NOTCH1, LIX1, REN, OSBPL1A, ITGAL, TPT1, GSTM2, CPS1, SRY, SPINK1, EPHX1, PTPN22, SLC4A1, SOAT1, KIR2DL2, GGTLC3, DGAT1, HJV,
PKIB, ACKR2, TRIM56, SULT2A1, AGA, PDIK1L, CYP2D7, XBP1, VCAN, LPA, NUCLEOLIN, GHRL, IL12B, RAB1B, PGF, ERC1, IL17D, TERF2, HSD17B13, CDSN, MED9, SPINT2, CAVIN3, LGALS3, LAPTM4B,
PTK2B, GPR158, SERPINB6, MMP9, HILPDA, APOBEC3G, APOM, FCAR, ITIH4, KRT14, AKT1, KDM1A, PTPRC, IMPDH2, ANXA2, SETD7, CYP2D6, GSTM1, IL36R, RUMY2, TICAM2, CREB3L3, CCL5, MPO, STX2,
IGFBP4, AGRP, TIPE2, TLR7, PER2, MYC, NTN1, MCF2L, AAK1, IL24, HSPB8, APOH, VLDLR, CLOCK, CLU, DPYD, RAF1, GSR, IMMT, DCTN3, SPP1, VRK1, DCX, FLNB, STAT1,
GCG, CSNK1D, SUV39H2, PIK3CA, PIAS1, IRF3, GLI3, SRSF4, PLIN5, PPARGC1A, GADD45B, GP6, CISH, SMIM10L2B, RB1, LRPPRC, HM13, CR2, SYBU, SERPINA3, BID, PPARD, CD200R1, BCL2, CST3,
SART3, VIM, DDOST, TBPL2, MAGEA3, RECK, SUB1, HHAT, OR10A4, FASLG, PER3, OAS2, HDDC2, ACACA, TOMM34, APOBEC3B, PRSS1, TXNIP, ADAM17, CXCR5, TMED5, CLEC4C, CXCR6, MASP2, NFKB1,
ENG, SEC24C, HLA-DPA1, LNPEP, NME1, ARF4, EIF2A, PDCD1LG2, SLC28A2, CREB1, PECAM1, FGL1, EFCAB14, DNMT3B, PSMB8, USP15, ARMH1, ZNF354C, CREM, SPATA2, PON1, FBL, SSB, KLRC1, NT5C1A,
DHX9, LAG3, DDX53, AXL, TNFRSF10B, REG1A, FOXP3, RNF19A, PRIM2, IFITM3, BACH1, OXTR, RILP, IL1B, MPIG6B, PTGS2, IFNA13, STARD3, NDUFA13, RRM2, XRCC6, C3, LGALS4, ERG, CSNK1G2,
GFRA1, SLC27A4, FCGR3B, HMGB1, LPL, SST, SRSF5, SLC12A9, SMAD3, IRF2, ACVRL1, IL17A, TLR9, CEL, CDK5R1, CCL3, MCM3, KIR2DL5B, TRAF2, SLC10A1, CES2, EDNRA, HHIP, TICAM1, TPX2,
IFNAR2, BRD7, ACSL3, CHP1, GZMA, RASSF1, GSTP1, OPN1SW, CTSS, MET, CD40LG, TIMP4, FPR1, AKT2, KLRB1, LPCAT1, PDLIM3, PKM, IFIT5, CALM2, EIF2AK2, FPR2, SLCO1A2, AGO2, RAPGEF5,
PTPN11, ST14, SCAF1, PIK3CD, PSMD10, PPIL1, FEV, BMP6, IFNB1, DPP4, RAB7B, CSF3, DHCR24, NPC1L1, ATRNL1, CHPT1, EPCAM, RIGI, IL19, DDX39A, RAB40B, TRAT1, ACE, GPX1, TNFRSF1B,
WNT3A, SESN2, TNRC6C, PITPNM1, ADAMTS2, SERPING1, TNFRSF11B, CD247, UBE2Z, ATF4, ACTG1, TIGIT, LAMP3, AOC3, TAT, VTI1A, CHI3L1, CYP2A6, CNR1, TBC1D9, CDKN3, FABP2, HDAC3, SPEN, IL7R,
NEIL2, TNFSF10, IRS2, ODR4, IL23A, RERE, STS, SOD1, FGF2, PLEK, MMP14, DCTN4, FKBP5, UBC, CRLS1, CX3CL1, CYP2C9, COP1, EIF2S2, CD33, ATP2C1, PDPN, IL4, LANCL1, PCK2,
SLC40A1, CCR3, BMPER, RNF7, SIGMAR1, SARNP, LOC101929726, NR1I3, TMED2, TP53, ERBB2, DCDC2, CXCL10, HLA-DRB3, KRIT1, TIMP2, SERPINB3, KLF12, NR1D2, SLC11A1, CXCR4, DEFB4B, HLA-G, KRT7, SEL1L,
IL27, ROBO3, CXCL9, HNRNPC, FABP1, CELF1, S100A9, CDC42, RTN4, STAT2, CAVIN1, GC, PCYT1A, RAB7A, NFKB2, OPRM1, EMB, CD14, IFNGR1, CDH1, SEMA6A, CBFA2T2, GPT, PGLYRP2, FBN2,
CLIP1, NF2, SPINT1, NPM1, TLR3, KDM5B, GBF1, CBLIF, DNASE1, CD27, CNOT1, CD82, CCL17, MYCN, IRF1, COX8A, CD81, ABCE1, CYP3A5, CYP2C19, SMARCA2, PMEL, CSF2, ADH1A, IGFBP7,
RELA, HSP90B1, MBP, NR1I2, BMS1, CPT1A, RNASEL, TBX21, GAS6, AGTR1, KIR2DL5A, SGSM3, GLP1R, ALG10, HMGCS2, ATG14, BRD4, PER1, NAP1L1, PSMD9, PPIP5K1, CD2AP, IGSF6, NXT1, CRISP3,
HRAS, ST13, LIF, TRIM14, PPP2CA, AIF1, PSMD7, LGALS1, CRLF3, KLRC2, CXCL1, RBL1, ICAM3, KRT23, AP2M1, IGF1, LIG4, CIB1, CAV3, FBXW7, CAV1, ID2, PKN2, BTN3A3, TFR2,
ZNF185, CEBPB, SLC29A2, HTR6, IDO1, IGFBP3, IFNA2, NRSN1, FOXC1, RARA, AGO1, LBP, SLCO6A1, TENT2, CASP7, NDRG1, CHCHD2, H1-5, HLA-DMA, DNALI1, HSPB1, HSF4, RPP14, PROM1, F5,
CCL18, MKI67, APOA1, ISG15, POMC, TLR4, PIAS3, RXRA, PRH2, RIT2, MMP1, NCR3, ADIPOR2, SMAD2, CYBA, NELFE, INPPL1, TAP2, TNFRSF8, MTTP, CXCR2, ARF5, IL23R, TPO, SFRP1,
NR1H3, ESR1, EIF4E, CD1D, MME, TRIB3, TOP3A, HPS1, IL1R2, AFP, EIF4G1, IFITM1, PAK2, CCL3L1, CXCL12, CTSB, BECN1, DCC, PPIG, LY9, VCP, RSAD2, NFKBIL1, HSPG2, ATP12A,
NHS, PF4, HPSE2, PLA1A, KRT8, LIPA, IL10, CSK, CD58, GSTK1, JPT1, UBE3A, FCN2, AURKB, AKR1B1, CCR7, TLL1, GRB2, TGFB1, XRN2, ILF2, PYCARD, PITX1, RNASE3, PDLIM7,
DNAAF9, ABCG2, SIGLEC1, FLT1, GZMB, NCAM2, MAFB, IGF2, HDAC1, RTN1, KAT8, IFNL2, CTNNBL1, CASP1, LOX, STX7, FKBP8, HINT1, ARTN, GPC3, EGFR, IER3, CXCL13, PAX5, SLC52A2,
HLA-DQA1, NDC80, CYP2A7, CRABP1, MMRN1, B2M, MCM7, MRPL28, NCKIPSD, IFT122, ASPM, KLF6, PRH1, PROC, DDIT3, RBM24, VWF, SLC17A5, AGT, CD226, SLC12A3, USP18, SORBS1, LDLR, CYP27A1,
GZMH, ADM, RORA, DDB1, STAT6, TAPBP, XRN1, HSPA8, TWSG1, EDEM3, MVP, MAPKAP1, CRTC2, NOTCH4, APOC1, CTNNB1, DNAJC5B, ATF7IP, TLR2, DDX6, E2F1, STAT5B, RRAS, GAK, TRIO,
GABARAP, UBA7, SOX2, CCL8, QPRT, LIPE, PRSS3, HSPA5, IL1A, HLA-DPB1, TAP1, EFNA4, EDNRB, ATG5, CD44, FUNDC2, IGF2BP1, AKR1A1, ADH4, SIX6, LY75, GNB3, KIR2DS2, TRIM69, DUSP11,
ITGAX, CALM3, TNFSF14, PMPCA, NCAM1, JAK1, HMOX2, EIF3A, SEC14L2, RUMY1, GPR161, ACD, VAC14, DFFA, TMED7, DDX5, CNBP, PLA2G4C, SPECC1, ITGAE, CH25H, GDE1, F9, TPR, CLDN6,
BCL9, LEP, AVP, ESR2, EHMT1, MT1B, BMP2, MAPK1, CXCR3, LSAMP, MIXL1, IL13, GCKR, PI4KA, HLA-DOB, RAD23B, NAAA, BST2, CSNK1A1, SMOC2, IL21, SP1, FAT1, RIOK3, HABP2
